GO term: negative regulation of germinal center formation
Species: Sus scrofa
Database: Gene Ontology annotations
Description: Any process that stops, prevents, or reduces the frequency, rate, or extent of germinal center formation.
Identifier: GO:0002635
Synonyms: down regulation of germinal center formation; down-regulation of germinal center formation; downregulation of germinal center formation
Parent terms: is a regulation of germinal center formation; is a negative regulation of adaptive immune response based on somatic recombination of immune receptors built from immunoglobulin superfamily domains; is a negative regulation of developmental process
Regulates: negatively regulates germinal center formation
Aspect: biological process
Evidence codes: IEA electronic annotation

Genes annotated directly (2):
- FOXJ1 (forkhead box J1): involved in, IEA
- RC3H1 (ring finger and CCCH-type domains 1): involved in, IEA
